Cap-dependent Translation Initiation
Homo sapiens, miEAA, miRPathDB Reactome mature

microRNAs (39):
hsa-let-7a-5p, hsa-miR-100-5p, hsa-miR-1180-3p, hsa-miR-1250-5p, hsa-miR-1256, hsa-miR-125b-5p, hsa-miR-1260b, hsa-miR-149-5p, hsa-miR-16-5p, hsa-miR-17-3p, hsa-miR-186-5p, hsa-miR-18a-3p, hsa-miR-193b-3p, hsa-miR-218-5p, hsa-miR-22-3p, hsa-miR-31-5p, hsa-miR-323b-5p, hsa-miR-324-3p, hsa-miR-331-3p, hsa-miR-410-5p, hsa-miR-423-3p, hsa-miR-4433a-5p, hsa-miR-4464, hsa-miR-4477a, hsa-miR-4748,
hsa-miR-484, hsa-miR-494-5p, hsa-miR-505-5p, hsa-miR-615-3p, hsa-miR-6508-5p, hsa-miR-652-3p, hsa-miR-6717-5p, hsa-miR-6828-3p, hsa-miR-744-5p, hsa-miR-766-3p, hsa-miR-8067, hsa-miR-92a-3p, hsa-miR-99a-5p, hsa-miR-99b-3p
